Organism: Macaca mulatta
Source: Gene Ontology annotations
Aspect: molecular function
Evidence codes: IEA electronic annotation

Genes annotated directly (3):
- STRA6: enables, IEA
- A0A5F8AF03: enables, IEA
- RBP4 (retinol binding protein 4): enables, IEA

GO term: retinol transmembrane transporter activity
Enables the transfer of retinol from one side of a membrane to the other. Retinol is vitamin A1, 2,6,6-trimethyl-1-(9'-hydroxy-3',7'-dimethylnona-1',3',5',7'-tetraenyl)cyclohex-1-ene, one of the three components that makes up vitamin A.
Identifier: GO:0034632
Synonyms: vitamin A1 transporter activity
Parent terms: is a alcohol transmembrane transporter activity; is a vitamin transmembrane transporter activity; is a lipid transmembrane transporter activity
